# PMC2263127-pone.0001816.s001.xls-Myc Down Coller-Symbol

Organism: Homo sapiens
Source: Enrichr library Rummagene signatures
Set type: gene sets mined from supplementary tables of open-access papers
Resource: https://rummagene.com/

Labelled down (254):
A2M, ABL1, ACAA2, ADH1A, ADH1B, ADH1C, ADM, ADRA1B, ALAS2, ALCAM, ALDH3B1, AMFR, ANXA6, AP2B1, APLP2, APOC2, APOD, ARF5, ARHGAP5, ARL6IP1, ATP1A2, ATP6AP1, BCL2L1, BCL6, BDNF,
BECN1, BMP4, BST1, BTG1, C1S, C4A, C4B, C4B_2, C5, CALD1, CASP4, CASP5, CASP6, CCN2, CD40, CD47, CD59, CD83, CD86, CD99, CDC14B, CDC14C, CDH11, CDH5, CDK6,
CDKN1A, CDKN2D, CDO1, CDR2, CETN2, CFHR1, CFHR2, CIRBP, CLU, CNTN2, COL1A1, COL1A2, COL3A1, COL5A2, COX6C, CPE, CRYAB, CSF2, CSNK1A1, CSRP1, CTSH, CYP4F3, DAD1, DBN1, DCAF8,
DCN, DDR1, DDX24, DNAJC14, EFEMP1, EFNA3, EGFR, ELAVL2, ELAVL4, F2R, F3, FBN2, FCGRT, FGF7, FGFR1, FKBP3, FLNA, FLT4, FOLR1, FSTL1, GAS1, GBP1, GBP2, GBP3, GEM,
GLUL, GM2A, GNAI2, GNG11, GRK4, GRM1, GSTM4, HBB, HBD, HCFC1, HEY2, HMGB2, HMGN3, HSD17B2, HSF2, HSPA1A, ID2, IFITM2, IFITM3, IFNA1, IFNA10, IFNA13, IFNA14, IFNA16, IFNA17,
IFNA2, IFNA21, IFNA4, IFNA5, IFNA6, IFNA7, IFNA8, IGF2, IGSF1, IL11, IL1R1, IL6ST, IL7R, INHBA, IRF1, ITGB1, ITGB5, ITGB6, ITPKB, JAK3, KCNA5, KLC1, LASP1, LCAT, LGALS1,
LIF, LMAN2, LRRC14, LSP1, MAN2A1, MARCKS, MC1R, MCM4, MDK, MGAT1, MICOS10-NBL1, MMP14, MMP2, MRE11, MVK, MYL9, MYOM1, NBL1, NF1, NREP, NRIP1, OPRM1, P2RY2, PCBP2, PCDHGC3,
PCK1, PCOLCE, PDGFRA, PEA15, PIK3CA, PLAT, PMP22, PPP3CB, PRKACA, PRKAR1A, PRKCB, PRKCI, PRNP, PROC, PSME3, PTGDR, PTN, PTPN12, PTPN4, PTPN9, PTX3, PYY, PYY3, RABEP1, RAD23B,
RAD52, RARA, RB1, RCN2, RGR, RNH1, RPL32, RPLP2, RPS3, RRM1, S100A5, SCARB2, SERPINE1, SGCG, SLC1A2, SLC29A4, SMARCA2, SMPD1, SNX17, SPARC, SPTAN1, SRF, SRP9, SSR2, STMN1,
SULT1E1, TAGLN, TAP1, TCF12, TGM1, TGM2, THBS1, TIE1, TIMP3, TLE5, TNFAIP3, TNFRSF9, TPBG, TPM1, TPM4, TRA, TRAC, TRAM2, TYMS, TYRO3, UPP1, VASP, VCL, VEZF1, WNT2,
XDH, ZBTB18, ZFHX3, ZKSCAN1

Study: PMC2263127
